Organism: Homo sapiens
Source: Probes & Drugs

Targets (6):
- CHRM4 (cholinergic receptor muscarinic 4): biochemical pActivity 5.88
- SLC6A3 (solute carrier family 6 member 3): biochemical pActivity 5.18
- OPRK1 (opioid receptor kappa 1): biochemical pActivity 6.7
- DRD3 (dopamine receptor D3): biochemical pActivity 5.44
- ADRA1B (adrenoceptor alpha 1B): biochemical pActivity 5.01
- DRD4 (dopamine receptor D4): biochemical pActivity 5.47

Compound: JNJ-4545
